Organism: Mus musculus
Source: TFLink, small- and large-scale evidence

Targets (1):
Pax5

Transcription factor: En2 (engrailed 2)
